Paradisaea rudolphi: curated Gene Ontology annotations
Source: UniProt-GOA
Evidence codes: ISS sequence or structural similarity

mitochondrial inner membrane (cellular component, GO:0005743)
- MT-CYB (Cytochrome b): located in, ISS
